Organism: Homo sapiens
Source: ChEA3 tissue library, liver
Content: genes co-expressed with the factor in samples of this tissue

Co-expressed genes (300):
TRPC1, PAFAH1B1, RBFOX2, CLIC4, FSTL1, AKAP11, KLHL9, PCDHGB7, ZNF229, EPHA4, SACS, ZFP28, CAMSAP2, LAYN, COL5A2, MIB1, ARMCX2, CEP170, PRKD3, NEK7, FZD6, ZNF286A, LAMC1, RAB23, RHOBTB3,
ZNF677, PFN2, RASA1, CACNA2D1, ZMAT3, FKTN, NRK, EDIL3, GPX8, ADAM10, SAMTOR, COL8A1, MAML2, PYGO1, G3BP2, SEPTIN2, DZIP1, ARSJ, DYNC2H1, SPRED1, FZD7, POPDC1, BMPR2, FEM1B, RAI14,
WDR47, TWSG1, ARL10, PALM2AKAP2, MTMR9, KIRREL1, SEPTIN11, CEP85L, NUDT11, ADAM9, DPP8, MAP1B, TSPYL5, TNPO1, POGLUT3, SECISBP2L, DYNC1LI2, PCDHGA11, SLIT2, SNTB2, CAND1, SMARCAD1, CSDE1, MXRA7, AFAP1,
COPG2, DESI2, MAMDC2, NAV1, MAP3K7, NCKAP1, SMURF2, RIC1, NREP, KIDINS220, PKD2, C8orf48, JCAD, MEX3C, SPARC, MTX3, WDFY1, ATP10D, FN1, CDH13, BTBD1, SOCS5, RAB3GAP1, APAF1, SLK,
FRMD6, PCDH18, KCTD16, GNB4, PGAP1, SMG6, CDC50A, DDR2, SYT11, CHN1, SGTB, RECK, TMEM237, RBMS1, ITGAV, GPR176, EXOC1, ZNF518B, EXT2, ANKIB1, KDM5B, GPR161, PPP3CB, BMPR1A, GNG12,
RC3H2, KPNA4, DCBLD2, WDFY3, LTBP1, CUL4B, SEMA3C, FAP, MYO5A, SNX13, AP3B1, PCDHGA12, ANKRD50, MICAL2, P3H3, UBXN7, HYCC1, COL12A1, SCRN1, DOCK1, ZNF502, ZMYND11, ARHGAP21, PARVA, TP53BP1,
WDR41, C14orf132, DSE, HACE1, ADAMTS12, PAPPA, RP11-382A20.3, FOCAD, FAM131B, UBTD2, DDX6, LOXL2, SLFN12, COPB1, AKT3, SLC7A11, LAMB1, S1PR3, LUZP1, MB21D2, ADAM17, SLC4A7, ATF2, CALU, FBN1,
MYH9, TTC3, CDK17, DNAJB14, KIF5B, TSPYL3, AXL, LRCH2, PTPN14, EPHB2, TCF12, PJA2, GSK3B, CLIP3, SMARCA5, PPP4R1L, ALDH1L2, TRAM2, ZNF625, HECTD2, F2R, SP3, COL1A2, ADAMTSL1, NLGN4Y,
ACTR2, CPT1C, GLG1, SMIM17, PURB, SPIN1, RP11-57K17.1, USP9Y, MSANTD4, BNC2, ZNF304, TRIP12, MFAP3, EPG5, TPM4, NACAD, LTBP2, ITPRID2, LPAR1, ARCN1, EFEMP2, CBL, ZEB1, MAP1A, ITGA2,
ZNF510, TMEM263, PIK3C3, EXOC5, NES, ARPP19, DDHD2, UHRF2, C11orf87, SCUBE3, HRH1, PTPN13, UBA6, HSPA13, PRRC1, NRCAM, TENM3, EXOC6B, PCNX4, PNMA8A, ZC3H12C, LRRC17, ADSS2, PDCD6IP, NIN,
INSYN2B, RANBP6, GALNT7, GOPC, NXPE3, AHNAK, ZMYM4, RBMS2, COL6A1, SEMA3D, ZNF521, AMOTL1, SOCS4, ACAP2, STON1, TENM4, USP22, SMAD5, TMX3, DKK3, MAP4K5, TUB, RBMS3, BCAT1, REST,
CTHRC1, ZFYVE16, PXDN, VLDLR, SERPINH1, IREB2, SKIC3, QKI, NRP2, TNC, CHSY1, CAVIN1, KATNAL1, MMP14, NALF1, CTNNB1, TNKS, ZNF260, NID2, FKBP14, SLFN5, PDGFC, RALGAPB, PPM1AP1, WDR26

Transcription factor: ZNF354C (zinc finger protein 354C)
